inviable after spore germination with abnormal germ tube morphology
Schizosaccharomyces pombe, PomBase single-locus phenotype annotations

A phenotype in which a spore germinates to produce a germ tube with abnormal size, shape, or structure.

Identifier: FYPO:0002281
Synonyms: inviable following spore germination with abnormal germ tube morphology; inviable germinated spore with abnormal germ tube morphology; lethal after spore germination with abnormal germ tube morphology
Parent terms: is a inviable after spore germination; is a inviable vegetative cell with abnormal cell morphology
Child terms with annotated genes: inviable after spore germination with elongated germ tube (165)

Genes whose perturbation gives this phenotype (2):
- cdc31 (centrin): cdc31delta (deletion, microscopy) PMID:23697806
- orc4 (origin recognition complex subunit Orc4): orc4delta (deletion, microscopy) PMID:23697806

Further genes annotated to more specific terms (165):
adk1, alp6, ark1, asi1, bgs1, brr6, byr4, cbc1, cbf5, cdc1, cdc10, cdc11, cdc12, cdc13, cdc14, cdc15, cdc17, cdc2, cdc20, cdc22, cdc24, cdc25, cdc27, cdc28, cdc45,
cdc5, cdc6, cdc7, cnd1, cnd2, cnd3, crm1, cut1, cut14, cut3, cut7, cut8, cwf10, cwf2, cwf23, cwf26, cwf3, cwf4, cwf5, dbp2, dbp8, dcp2, ddx27, dea2, dfp1,
dim1, dis3, dna2, dpb2, dut1, etd1, gcv3, gtb1, hsk1, imp4, ini1, kms2, lea1, lsm4, lsm6, lsm7, mcb1, mcm2, mcm3, mcm4, mcm5, mcm6, mcm7, mob1, mog1,
mra1, mrd1, msl1, mug135, myo2, nan1, ned1, nop9, ntr1, ntr2, nuc2, nuf2, nup146, nup97, nxt2, orc2, pcn1, pdb1, peg1, pfh1, pic1, plo1, pol1, pop100, ppc89,
pre4, prp1, prp11, prp19, prp24, prp28, prp3, prp31, prp5, psm1, pst1, ptr1, rad15, rcl1, res1, rib1, rna4, rng2, rng3, rpa43, rpb10, rpb11, rpb3, rpc19, rpn11,
rpn12, rpn6, rrn5, rrn6, rrp4, rrp40, rrp45, rrp46, rtr1, saf2, sak1, sap49, sap61, sap62, sbg1, sgd1, sgt1, sid1, sid2, sid4, sof1, spb70, spc7, spf30, spg1,
spp1, spp2, ssb2, ssr2, suc22, tbf1, tel2, tfb1, tfg1, tna1, tsr1, utp10, utp23, utp25, utp5
